# GOLGA7

Organism: Homo sapiens
Source: miEAA, NPInter mature

microRNAs (13):
- hsa-miR-103a-2-5p
- hsa-miR-16-1-3p
- hsa-miR-185-3p
- hsa-miR-186-3p
- hsa-miR-196b-3p
- hsa-miR-326
- hsa-miR-330-3p
- hsa-miR-4306
- hsa-miR-4458
- hsa-miR-4500
- hsa-miR-4644
- hsa-miR-613
- hsa-miR-760
